# catechol O-methyltransferase activity

Organism: Macaca mulatta
Source: Gene Ontology annotations
Aspect: molecular function
Evidence codes: IBA biological aspect of ancestor; IEA electronic annotation; ISS sequence or structural similarity

Catalysis of the reaction: a catechol + S-adenosyl-L-methionine = a guaiacol + H+ + S-adenosyl-L-homocysteine. Acts on catechols and on catecholamines such as adrenaline or noradrenaline.

Genes annotated directly (2):
- COMT (catechol-O-methyltransferase): enables, IBA; IEA
- LRTOMT (leucine rich transmembrane and O-methyltransferase domain containing): enables, IEA; IBA; ISS

Identifier: GO:0016206
Parent terms: is a O-methyltransferase activity; is a S-adenosylmethionine-dependent methyltransferase activity
